NONHSAG048074
Homo sapiens, miEAA, NPInter precursor

microRNAs (4):
- hsa-mir-150
- hsa-mir-216b
- hsa-mir-448
- hsa-mir-98
